Organism: Homo sapiens
Source: Probes & Drugs

Targets (4):
- ECE1 (endothelin converting enzyme 1): cellular pActivity 5.74
- MUS81 (MUS81 structure-specific endonuclease subunit): cellular pActivity 5.74
- UCHL1 (ubiquitin C-terminal hydrolase L1): cellular pActivity 4.12
- UCHL3 (ubiquitin C-terminal hydrolase L3): inhibitor; biochemical pActivity 6.22; cellular pActivity 6.22

Compound: TCID
